Gene list: MELK
Organism: Homo sapiens
Source: Harmonizome dataset KEA Substrates of Kinases
Set type: kinase
Association: substrate-kinase associations from low-throughput or high-throughput phosphoproteomics data
Measurement: association by data aggregation
maternal embryonic leucine zipper kinase.  (NCBI Entrez Gene Database, 9833)
Link: http://www.ncbi.nlm.nih.gov/gene/9833

Genes (9):
- CDC25B (cell division cycle 25B)
- MAP3K5 (mitogen-activated protein kinase kinase kinase 5)
- MELK (maternal embryonic leucine zipper kinase)
- PDPK1 (3-phosphoinositide dependent protein kinase 1)
- SMAD2 (SMAD family member 2)
- SMAD3 (SMAD family member 3)
- SMAD4 (SMAD family member 4)
- SMAD7 (SMAD family member 7)
- TP53 (tumor protein p53)
